# elastic fiber assembly

Organism: Danio rerio
Source: Gene Ontology annotations
Aspect: biological process
Evidence codes: IBA biological aspect of ancestor

Assembly of the extracellular matrix fibers that enables the matrix to recoil after transient stretching.

Genes annotated directly: involved in, IBA (12):
mfap4.14, mfap4.13, si:dkey-163f14.6, mfap4.11, mfap4.8, mfap4.5, mfap4.7, mfap4.6, mfap4.10, mfap4.12, mfap4.3, mfap4.1

Identifier: GO:0048251
Synonyms: elastic fibre assembly; elastin fiber assembly; elastin fibre assembly
Parent terms: is a extracellular matrix assembly; is a supramolecular fiber organization
